# HP_MACRODONTIA

Organism: Homo sapiens
Source: MSigDB 2026.2.Hs, Human Phenotype Ontology

Macrodontia. Increased size of the teeth, which can be defined as a mesiodistal tooth diameter (width) more than 2 SD above mean for age. Alternatively, an apparently increased maximum width of the tooth. [https://orcid.org/0000-0002-9338-3017, PMID:19125428]

Members (37):
- CACNA1I (calcium voltage-gated channel subunit alpha1 I)
- PIK3CA (phosphatidylinositol-4,5-bisphosphate 3-kinase catalytic subunit alpha)
- GJA1 (gap junction protein alpha 1)
- NECTIN1 (nectin cell adhesion molecule 1)
- SMOC1 (SPARC related modular calcium binding 1)
- MAU2 (MAU2 sister chromatid cohesion factor)
- GRIA3 (glutamate ionotropic receptor AMPA type subunit 3)
- COL11A1 (collagen type XI alpha 1 chain)
- MGAT2 (alpha-1,6-mannosyl-glycoprotein 2-beta-N-acetylglucosaminyltransferase)
- MSX1 (msh homeobox 1)
- ANKRD11 (ankyrin repeat domain 11)
- MBD5 (methyl-CpG binding domain protein 5)
- VPS51 (VPS51 subunit of GARP complex)
- CTCF (CCCTC-binding factor)
- GTF3C3 (general transcription factor IIIC subunit 3)
- FARS2 (phenylalanyl-tRNA synthetase 2, mitochondrial)
- KCNMA1 (potassium calcium-activated channel subfamily M alpha 1)
- TBC1D24 (TBC1 domain family member 24)
- BRD4 (bromodomain containing 4)
- ABCC9 (ATP binding cassette subfamily C member 9)
- ATP6V1B2 (ATPase H+ transporting V1 subunit B2)
- KCNK9 (potassium two pore domain channel subfamily K member 9)
- TP63 (tumor protein p63)
- TAF11 (TATA-box binding protein associated factor 11)
- PACS2 (phosphofurin acidic cluster sorting protein 2)
- PURA (purine rich element binding protein A)
- PQBP1 (polyglutamine binding protein 1)
- VPS13B (vacuolar protein sorting 13 homolog B)
- IRF6 (interferon regulatory factor 6)
- ASCC3 (activating signal cointegrator 1 complex subunit 3)
- RNU2-2 (RNA, U2 small nuclear 2)
- CDK10 (cyclin dependent kinase 10)
- DHX37 (DEAH-box helicase 37)
- KDM6B (lysine demethylase 6B)
- BRCA1 (BRCA1 DNA repair associated)
- BRF1 (BRF1 general transcription factor IIIB subunit)
- PPFIA3 (PPFI scaffold protein A3)

Exact source: HP:0001572
